GO term: protein farnesyltransferase complex
Species: Bos taurus
Database: Gene Ontology annotations
Description: A protein complex that possesses protein farnesyltransferase activity.
Identifier: GO:0005965
Parent terms: is a transferase complex; part of cytoplasm
Aspect: cellular component
Evidence codes: IBA biological aspect of ancestor; IEA electronic annotation; ISS sequence or structural similarity

Genes annotated directly (2):
- FNTA (farnesyltransferase, CAAX box, subunit alpha): part of, IEA; ISS; IBA
- FNTB (farnesyltransferase, CAAX box, beta): part of, IEA; ISS; IBA
